Abnormal Tympanic Ring Morphology MP:0000030
Mus musculus, Enrichr library MGI Mammalian Phenotype Level 4 2024

Set type: genes associated with a phenotype
Resource: http://www.informatics.jax.org/

Genes (16):
Bmper, Chrd, Efnb1, Fbln1, Fgf9, Gas1, Gata3, Hoxa1, Hoxa2, Tbx1, Nabp2, Nkx3-2, Osr2, Tcof1, Tshz1, Wdr19
